Compound: Levobetaxolol HCl
Species: Homo sapiens
Database: DSigDB
Evidence: approved drug, PubChem bioassay activity

Targets (1):
- ADRB1 (adrenoceptor beta 1)
